# decreased mitotic cell cycle arrest in response to pheromone

Organism: Schizosaccharomyces pombe
Source: PomBase single-locus phenotype annotations

A cellular process phenotype in which the occurrence of mitotic cell cycle arrest in response to pheromone is decreased.

Genes whose perturbation gives this phenotype (2):
- cdc13 (G2/M B-type cyclin Cdc13): cdc13delta90 (partial_amino_acid_deletion, Overexpression, Flow cytometry data) PMID:9034336
- nuc2 (anaphase-promoting complex TPR lobe subcomplex subunit Apc3): nuc2-663 (amino_acid_mutation, Not assayed or wild type, Flow cytometry data) PMID:9614176

Further genes annotated to more specific terms (1):
cdc25

Identifier: FYPO:0000532
Synonyms: decreased pheromone-induced mitotic cell cycle arrest; reduced mitotic cell cycle arrest in response to pheromone
Parent terms: is a abnormal mitotic cell cycle arrest in response to pheromone
Child terms with annotated genes: delayed onset of cell cycle arrest in mitotic G1 phase in response to pheromone (1)
